Set: max
Organism: Homo sapiens
Source: Harmonizome dataset GeneRIF Biological Term Annotations
Set type: biological term
Association: gene-biological term associations from literature-supported statements describing functions of genes
Measurement: association by literature curation
MYC associated factor X. The protein encoded by this gene is a member of the basic helix-loop-helix leucine zipper (bHLHZ) family of transcription factors. It is able to form homodimers and heterodimers with other family members, which include Mad, Mxi1 and Myc. Myc is an oncoprotein implicated in cell proliferation, differentiation and apoptosis. The homodimers and heterodimers compete for a common DNA target site (the E box) and rearrangement among these dimer forms provides a complex system of transcriptional regulation. Mutations of this gene have been reported to be associated with hereditary pheochromocytoma. A pseudogene of this gene is located on the long arm of chromosome 7. Alternative splicing results in multiple transcript variants. [provided by RefSeq, Aug 2012] (NCBI Entrez Gene Database, 4149)

Genes (18):
- CEBPA (CCAAT enhancer binding protein alpha)
- CRP (C-reactive protein)
- CYP3A4 (cytochrome P450 family 3 subfamily A member 4)
- FASLG (Fas ligand)
- HIF1A (hypoxia inducible factor 1 subunit alpha)
- KRAS (KRas proto-oncogene, GTPase)
- MAX (MYC associated transcriptional regulator X)
- MIR22 (microRNA 22)
- MNT (MAX network transcriptional repressor)
- MXD1 (MAX dimerization protein 1)
- MXI1 (MAX interactor 1, dimerization protein)
- MYC (MYC proto-oncogene, bHLH transcription factor)
- PLAU (plasminogen activator, urokinase)
- RXRA (retinoid X receptor alpha)
- SMARCA4 (SWI/SNF related BAF chromatin remodeling complex subunit ATPase 4)
- TMEM132D (transmembrane protein 132D)
- TNNT2 (troponin T2, cardiac type)
- VEGFA (vascular endothelial growth factor A)
